Organism: Mus musculus
Source: Gene Ontology annotations
Aspect: biological process
Evidence codes: IBA biological aspect of ancestor; IDA direct assay; IEA electronic annotation; IMP mutant phenotype; ISO sequence orthology

Genes annotated directly (14):
- Ntng2 (netrin G2): involved in, IDA (occurs in glutamatergic synapse; occurs in hippocampal formation) PMID:16980967; IMP (occurs in glutamatergic synapse; occurs in hippocampal formation) PMID:16980967
- Il1rap (interleukin 1 receptor accessory protein): involved in, IDA (occurs in glutamatergic synapse; occurs in cerebral cortex) PMID:22357843; IMP (occurs in glutamatergic synapse; occurs in cerebral cortex) PMID:22357843
- Nrxn1 (neurexin I): involved in, IDA (occurs in glutamatergic synapse; occurs in hippocampal formation) PMID:17360903; IMP (occurs in glutamatergic synapse; occurs in hippocampal formation) PMID:17360903
- Lrrc4b (leucine rich repeat containing 4B): involved in, IBA; ISO; IEA
- Cbln1 (cerebellin 1 precursor protein): involved in, IDA (occurs in glutamatergic synapse; occurs in cerebellum) PMID:20395510; IMP (occurs in glutamatergic synapse; occurs in cerebellum) PMID:20395510; IDA (occurs in glutamatergic synapse; occurs in cerebellum) PMID:21410790; IDA (occurs in glutamatergic synapse; occurs in hippocampal formation) PMID:21410790; 2 more
- Slitrk3 (SLIT and NTRK-like family, member 3): involved in, IDA (occurs in GABA-ergic synapse; occurs in hippocampal formation) PMID:22286174; IMP (occurs in GABA-ergic synapse; occurs in hippocampal formation) PMID:22286174; IEA; ISO
- Lrfn4 (leucine rich repeat and fibronectin type III domain containing 4): involved in, IDA (occurs in glutamatergic synapse; occurs in hippocampal formation) PMID:20410109; IDA (occurs in GABA-ergic synapse; occurs in hippocampal formation) PMID:20410109; IMP (occurs in glutamatergic synapse; occurs in hippocampal formation) PMID:20410109; IMP (occurs in GABA-ergic synapse; occurs in hippocampal formation) PMID:20410109; 2 more
- Fzd1 (frizzled class receptor 1): involved in, IDA (occurs in hippocampal formation) PMID:19883499; IMP (occurs in hippocampal formation) PMID:19883499
- Clstn3 (calsyntenin 3): involved in, IDA (occurs in glutamatergic synapse; occurs in hippocampal formation) PMID:24613359; IDA (occurs in GABA-ergic synapse; occurs in neocortex) PMID:24613359; IDA (occurs in GABA-ergic synapse; occurs in hippocampal formation) PMID:24613359; IMP (occurs in glutamatergic synapse; occurs in hippocampal formation) PMID:24613359; 2 more
- Lrfn5 (leucine rich repeat and fibronectin type III domain containing 5): involved in, IDA (occurs in glutamatergic synapse; occurs in hippocampal formation) PMID:20410109; IDA (occurs in GABA-ergic synapse; occurs in hippocampal formation) PMID:20410109; IMP (occurs in glutamatergic synapse; occurs in hippocampal formation) PMID:20410109; IMP (occurs in GABA-ergic synapse; occurs in hippocampal formation) PMID:20410109; 2 more
- Mdga2 (MAM domain containing glycosylphosphatidylinositol anchor 2): involved in, IDA (occurs in glutamatergic synapse; occurs in hippocampal formation) PMID:27608760; IDA (occurs in GABA-ergic synapse; occurs in hippocampal formation) PMID:27608760; IMP (occurs in glutamatergic synapse; occurs in hippocampal formation) PMID:27608760; IMP (occurs in GABA-ergic synapse; occurs in hippocampal formation) PMID:27608760
- Gpc4 (glypican 4): involved in, IBA; ISO; IEA
- Nrg1 (neuregulin 1): involved in, IDA (occurs in GABA-ergic synapse; occurs in neocortex) PMID:20393464; IMP (occurs in GABA-ergic synapse; occurs in neocortex) PMID:20393464
- Igsf11 (immunoglobulin superfamily, member 11): involved in, IDA (occurs in cerebral cortex) PMID:34261648; IMP (occurs in cerebral cortex) PMID:34261648

Genes annotated directly: involved in, ISO (5):
App, Lrrtm1, Il1rapl1, Snca, Eif4g1

Genes annotated directly: involved in, IEA; ISO (7):
Il1rapl2, Lrrtm3, Mdga1, Slitrk1, Slitrk2, Wnt3a, Wnt7a

Genes annotated directly: involved in, ISO; IEA (6):
Ntrk3, Nlgn2, Grid2, Arf6, Lrfn3, Farp1

Further genes annotated to more specific terms (3):
- Dkk1 (dickkopf WNT signaling pathway inhibitor 1)
- Efnb3 (ephrin B3)
- Nlgn1 (neuroligin 1)

GO term: regulation of presynapse assembly
Any process that modulates the frequency, rate or extent of presynapse assembly.
Identifier: GO:1905606
Synonyms: regulation of presynapse biogenesis; regulation of presynaptic terminal assembly
Parent terms: is a regulation of synapse assembly; is a regulation of presynapse organization
Regulates: regulates presynapse assembly
Child terms with annotated genes: negative regulation of presynapse assembly (2); positive regulation of presynapse assembly (2)
